Organism: Mus musculus
Source: Alliance of Genome Resources disease annotations
Evidence codes: IEA electronic annotation; TAS traceable author statement

Associated genes (1):
- Myo6 (myosin VI): implicated, TAS (Myo6<sv>) PMID:7493015; TAS (Myo6<em1Bcgen>) PMID:31103816 | implicated via orthology, IEA based on MYO6 (Hsa)

Disease: autosomal dominant nonsyndromic deafness 22
An autosomal dominant nonsyndromic deafness that is characterized by postlingual onset with high frequency progressive hearing loss and has material basis in mutation in the MYO6 gene on chromosome 6q14.
Identifier: DOID:0110552
Synonyms: autosomal dominant deafness 22; AUTOSOMAL DOMINANT NONSYNDROMIC HEARING LOSS 22; deafness, autosomal dominant nonsyndromic sensorineural 22; DFNA 22; DFNA22
Parent terms: is a autosomal dominant nonsyndromic deafness; is a familial hypertrophic cardiomyopathy
